ZNF324B (zinc finger protein 324B)
Homo sapiens, ChEA3 tissue library, adipose

Content: genes co-expressed with the factor in samples of this tissue

Co-expressed genes (300):
CCDC78, TTLL12, AARS2, DDX31, TIGD5, VPS18, COPG1, TXLNA, HPS6, SEPTIN9, RPUSD2, AEN, SNPH, LRRC41, GPSM1, CBX6, RPN1, IPO4, RNF40, USP22, SBF1, SNAP47, NACC1, GTF3C1, GNB1L,
CCDC134, TBL2, MAPK12, PDCD11, NOL6, URB1, DNAAF5, FERMT1, PYCR3, ST6GALNAC4, NOC2L, TP53RK, ZNF497, DDX49, CCT3, ZNF526, KDM1A, ACTL10, TRAF7, NF2, LARS2, TTI1, GJD3, NCLN, RUVBL1,
ABCF2, ATAD3A, JMJD4, RP11-598P20.3, GCN1, BOP1, DHX37, SURF4, ULBP3, THOP1, DDB1, AP2A1, FAM53A, ZNF837, USP35, ZNF668, ZNF771, RPUSD1, SCAP, ALG1, PPP2R1A, PARS2, NCDN, SPINDOC, H2BC12L,
RIN1, XXYLT1, AP3D1, SLC25A15, RUVBL2, FBXW9, ARMC6, DVL2, GCAT, TBL3, PRMT6, GPR39, SEC61A1, DHX30, FANCB, ELK1, B3GALT6, ALDH18A1, ALG2, H4C8, ARHGEF18, NAB2, ZMYND19, FIBP, SFXN1,
VAX2, SF3B3, VARS1, EIF3B, RAN, GRWD1, SRPRB, TEKTIP1, IARS1, FAAP100, LRRC8E, MAP6D1, ECE2, LLGL1, NCS1, TLCD1, PPAT, POLR3D, SLC27A4, DNAAF2, POLR1A, FARSA, MINAR1, ZSCAN23, SND1,
UCK2, ZNF749, DEAF1, CANT1, CUL7, NCR3LG1, SIGMAR1, VANGL1, ABHD16B, LRRC59, POP1, CALR, B3GNT9, XPO5, SHC1, PCDHGB4, TRAF4, URB2, SNRNP40, DOLK, FAM86JP, ZNF425, POLR1B, SLC35B2, MEX3D,
NUDT11, ZNF8-ERVK3-1, ANKRD13B, SUMF2, CBX8, AP1S1, SLC26A6, BLOC1S4, SPHK2, YIF1B, RRP1, SLC66A1, PGAP6, DNAJC11, TMEM115, TAS1R3, TOMM34, CCT7, PPP1R14B, POLD2, KTI12, CHPF2, CPLANE2, ENTR1, SLC26A1,
SQLE, CCDC71, YIF1A, NIBAN2, PPAN, ZNF132, MARS2, TMEM97, ASAP3, TRIM32, EEF2, PPP1R37, ERGIC1, CDCA4, MYBBP1A, TNFRSF10B, VPS37D, UFSP1, ZNF79, ALG12, TMEM185B, C1QBP, PPP5C, APEH, HARBI1,
FOCAD, DNAJC5, NIPSNAP1, ZNF229, SHMT2, SMG8, FAF2, LRWD1, TM9SF1, PDSS1, ZBED4, PCDHGA11, HAGHL, RRP9, ADGRF3, POLH, MAP1A, NOP2, FASTKD4, LMAN2, UBFD1, RIC8A, CHST10, PLXNA1, FKRP,
RPP40, EMC1, ASCC3, DNAJA3, FJX1, ZNF408, MRPS27, MRM1, FRMD8, PFKM, TBCC, TRIM28, PSMD3, CEP72, COMMD5, NAT14, AHCY, SESN2, SRXN1, TMEM177, KBTBD6, PIK3R2, MPG, ZNF282, ARSJ,
IKBKE, SPATA31H1, NUDT4B, NUDT4P2, DPP3, GSR, DIABLO, MTFP1, METRN, IPPK, SPRN, CLPB, PUSL1, FBXO10, SSR3, CFAP119, CCNE1, PLIN3, PITRM1, TARBP2, TEDC2, NLE1, NTN3, OGFR, RPS2P32,
KLHL18, ELOVL4, WDR46, ZNF74, ATG16L1, P3H1, GALNT2, PTDSS1, OGFOD1, RSPH9, USP5, B9D1, TLCD3A, RPS19, CDK5, ATRIP, PRDX4, DOLPP1, XYLT2, EVI5L, TMEM198, THG1L, TIMM22, MAP2K2, ARHGAP39
